negative regulation of protein kinase B signaling (GO:0051898)
Mus musculus, miEAA, GO Annotations indirect mature

microRNAs (125):
mmu-let-7b-5p, mmu-let-7d-5p, mmu-miR-10a-5p, mmu-miR-10b-5p, mmu-miR-1195, mmu-miR-1199-5p, mmu-miR-124-3p, mmu-miR-125a-5p, mmu-miR-129-5p, mmu-miR-132-3p, mmu-miR-133a-3p, mmu-miR-138-5p, mmu-miR-139-3p, mmu-miR-139-5p, mmu-miR-144-3p, mmu-miR-145a-5p, mmu-miR-146b-5p, mmu-miR-148a-3p, mmu-miR-152-3p, mmu-miR-155-5p, mmu-miR-15a-5p, mmu-miR-17-5p, mmu-miR-181a-5p, mmu-miR-1897-5p, mmu-miR-18a-5p,
mmu-miR-1931, mmu-miR-195a-5p, mmu-miR-199a-5p, mmu-miR-19a-3p, mmu-miR-19b-3p, mmu-miR-1a-3p, mmu-miR-200a-3p, mmu-miR-204-5p, mmu-miR-205-5p, mmu-miR-20a-5p, mmu-miR-212-3p, mmu-miR-214-3p, mmu-miR-216a-5p, mmu-miR-217-5p, mmu-miR-219a-5p, mmu-miR-21a-5p, mmu-miR-22-3p, mmu-miR-223-3p, mmu-miR-23a-5p, mmu-miR-26a-5p, mmu-miR-26b-5p, mmu-miR-27a-5p, mmu-miR-296-3p, mmu-miR-298-5p, mmu-miR-29b-3p,
mmu-miR-301a-3p, mmu-miR-301b-3p, mmu-miR-3057-5p, mmu-miR-3064-3p, mmu-miR-3065-5p, mmu-miR-3074-2-3p, mmu-miR-3089-5p, mmu-miR-30e-5p, mmu-miR-3102-5p, mmu-miR-3110-5p, mmu-miR-323-5p, mmu-miR-324-3p, mmu-miR-328-3p, mmu-miR-329-3p, mmu-miR-331-3p, mmu-miR-335-3p, mmu-miR-340-5p, mmu-miR-344d-3p, mmu-miR-344e-3p, mmu-miR-3473a, mmu-miR-34a-5p, mmu-miR-34b-5p, mmu-miR-34c-5p, mmu-miR-362-3p, mmu-miR-362-5p,
mmu-miR-365-3p, mmu-miR-369-3p, mmu-miR-374b-5p, mmu-miR-377-3p, mmu-miR-3971, mmu-miR-410-3p, mmu-miR-425-5p, mmu-miR-449a-5p, mmu-miR-449b, mmu-miR-449c-5p, mmu-miR-466d-5p, mmu-miR-466f-3p, mmu-miR-466f-5p, mmu-miR-466h-5p, mmu-miR-466i-5p, mmu-miR-466j, mmu-miR-466k, mmu-miR-466l-5p, mmu-miR-466m-5p, mmu-miR-466q, mmu-miR-467b-5p, mmu-miR-467e-5p, mmu-miR-467f, mmu-miR-467h, mmu-miR-486a-5p,
mmu-miR-486b-5p, mmu-miR-494-3p, mmu-miR-499-5p, mmu-miR-5107-5p, mmu-miR-5125, mmu-miR-5135, mmu-miR-532-3p, mmu-miR-568, mmu-miR-6393, mmu-miR-665-3p, mmu-miR-669c-3p, mmu-miR-669m-5p, mmu-miR-670-5p, mmu-miR-672-3p, mmu-miR-687, mmu-miR-692, mmu-miR-696, mmu-miR-702-3p, mmu-miR-709, mmu-miR-758-3p, mmu-miR-759, mmu-miR-7a-5p, mmu-miR-7b-5p, mmu-miR-804, mmu-miR-9-5p
